Organism: Saccharomyces cerevisiae S288C
Source: Saccharomyces Genome Database phenotype annotations

Genes whose perturbation gives this phenotype (4):
- ACP1 (acyl carrier protein): overexpression, classical genetics PMID:19144191
- ATP19 (F1F0 ATP synthase subunit k): overexpression, classical genetics PMID:19144191
- CSG2 (mannosylinositol phosphorylceramide synthase regulatory subunit): null, classical genetics PMID:15070751
- CYC3 (holocytochrome c synthase CYC3): null, classical genetics PMID:19144191

Phenotype: resistance to chemicals: increased (dihydromotuporamine C)
Parent terms: is a resistance to chemicals: increased
